Organism: Mus musculus
Source: Enrichr library MGI Mammalian Phenotype Level 4 2024
Set type: genes associated with a phenotype
Resource: http://www.informatics.jax.org/

Genes (205):
Lgr5, Pgap2, Chst11, Tbx10, Ptov1, Kifbp, Lrrc32, Eya4, Tbc1d32, Zeb1, Fbxo11, Kdf1, TP53BP2, Nbea, Cdk20, Kcnj13, Nxn, Asxl1, Gpc6, Fgfr2, Ift56, Sox11, Loxl3, Myh10, Dhrs3,
Top2b, Glce, Gdf11, Pcgf3, Rab34, Wnt9b, Nsd2, Vangl2, Tent5c, Specc1l, Sc5d, Casp3, Dlx1, Dlg1, Golgb1, Sclt1, Kif7, Fuz, Fgfr1, Acvr2a, Gata3, Slc35d1, Plxnd1, Memo1, Tgds,
Nedd4, Wdfy3, Adgra2, Amt, Twist1, Mybphl, Fbxw7, Dyrk2, Chrd, Zmynd11, Slc13a4, TP63, Rax, Adamts6, Col11a1, Cdkn1c, Dph1, Cyp51, Col27a1, Recql4, Smad7, Sp8, Rpl38, Pax6, Fras1,
Sos1, Papss2, Qrich1, Cc2d2a, Vax1, Pitx2, B9d1, Satb2, Pax9, Irf6, Adamts3, Tgfb3, Wdr19, Msx1, Ift25, Rpgrip1l, Kif20b, Tulp3, Dnm2, Gldc, Vegfa, Atp6v0a1, Slmap, Mks1, Barx1,
Tuba1a, Midn, Pcnt, Acan, Tmem107, Sdccag8, Grhl3, Efna5, Ermp1, Zic3, Kat6a, Wiz, Col2a1, Efnb1, Hesx1, Sufu, Nabp2, Egfr, Dlx2, Pnn, Anp32b, Hoxa2, Gad1, Focad, Glg1,
Haao, Nprl3, Qsox1, Wbp11, Itgb8, Efnb2, Plod3, Bmp7, Gabrb3, Pigv, Ccp110, Slc7a7, Carm1, Pcsk5, Dnmt3b, Ryk, Arb2a, Trps1, Wdpcp, Robo1, Tfap2a, Tcof1, Colgalt1, Edn1, Ap2b1,
Cilk1, Prickle1, Hacd1, Oca2, Smoc1, Mnt, Pdgfra, Esrp1, Tapt1, Slc32a1, Gli3, Foxc2, Ift140, Chrnb1, Pitx1, Gbx2, Foxe1, Tctn2, Lrp6, Strada, Six2, Lhx8, Foxi3, Csgalnact1, Alx1,
Chuk, Fgfr1op2, Trappc10, Rspo2, Lrp2, Tmem216, Hspg2, Tbx1, Impa1, Wnt5a, Megf8, Ckap5, Pkdcc, Prtg, Ripk4, Asph, Ror2, Lasp1, Bpnt2, Dzip1l, Arl6, Jag2, Fzd2, Fgf9, Kdelr2,
Snx3, Wrn, Inpp5e, Spry2, Pfdn1

Gene set: Cleft Palate MP:0000111
